# Kinetochore mis12 complex - nf1b variant (MIS12B)

Organism: Drosophila melanogaster
Source: FlyBase gene groups

Members (3):
- Kmn1 (kinetochore Mis12-Ndc80 network component 1)
- Nnf1b (Nnf1b)
- Mis12 (Mis12)

Identifier: FBgg0001868
Parent terms: subgroup of Kmn protein network (KMN)
